Organism: Homo sapiens
Source: DisGeNET, all sources
Class: Neoplastic Process

Score below 0.1, mostly text-mined (85):
- FGFR1 (fibroblast growth factor receptor 1)
- KMT2A (lysine methyltransferase 2A)
- NOTCH1 (notch receptor 1)
- BCL2 (BCL2 apoptosis regulator)
- MYC (MYC proto-oncogene, bHLH transcription factor)
- TRBV20OR9-2 (T cell receptor beta variable 20/OR9-2 (non-functional))
- RTEL1 (regulator of telomere elongation helicase 1)
- ASPG (asparaginase)
- ALB (albumin)
- CD19 (CD19 molecule)
- CDKN2A (cyclin dependent kinase inhibitor 2A)
- EWSR1 (EWS RNA binding protein 1)
- MTHFR (methylenetetrahydrofolate reductase)
- FADD (Fas associated via death domain)
- SMUG1 (single-strand-selective monofunctional uracil-DNA glycosylase 1)
- CD274 (CD274 molecule)
- FBXW7 (F-box and WD repeat domain containing 7)
- MIR17 (microRNA 17)
- FAS (Fas cell surface death receptor)
- CCND1 (cyclin D1)
- BCL6 (BCL6 transcription repressor)
- BCR (BCR activator of RhoGEF and GTPase)
- RUNX1 (RUNX family transcription factor 1)
- TNFRSF8 (TNF receptor superfamily member 8)
- CD47 (CD47 molecule)
- CD79A (CD79a molecule)
- CDK2 (cyclin dependent kinase 2)
- CDKN2B (cyclin dependent kinase inhibitor 2B)
- CCR7 (C-C motif chemokine receptor 7)
- GADD45A (growth arrest and DNA damage inducible alpha)
- MECOM (MDS1 and EVI1 complex locus)
- FLI1 (Fli-1 proto-oncogene, ETS transcription factor)
- TLX1 (T cell leukemia homeobox 1)
- AGFG1 (ArfGAP with FG repeats 1)
- HTC2 (hypertrichosis 2 (generalized, congenital))
- IDUA (alpha-L-iduronidase)
- IL2 (interleukin 2)
- IL4 (interleukin 4)
- JAK2 (Janus kinase 2)
- KRT7 (keratin 7)
- LAMP1 (lysosome associated membrane protein 1)
- LMO1 (LIM domain only 1)
- LMO2 (LIM domain only 2)
- MCM2 (minichromosome maintenance complex component 2)
- CD99 (CD99 molecule (Xg blood group))
- MSH2 (mutS homolog 2)
- NFATC2 (nuclear factor of activated T cells 2)
- DDR2 (discoidin domain receptor tyrosine kinase 2)
- PDGFRA (platelet derived growth factor receptor alpha)
- PDGFRB (platelet derived growth factor receptor beta)
- POMC (proopiomelanocortin)
- PTEN (phosphatase and tensin homolog)
- RAG1 (recombination activating 1)
- RPS27 (ribosomal protein S27)
- PMEL (premelanosome protein)
- STIL (STIL centriolar assembly protein)
- SLC19A1 (solute carrier family 19 member 1)
- TAL1 (TAL bHLH transcription factor 1, erythroid differentiation factor)
- TCF7 (transcription factor 7)
- TNF (tumor necrosis factor)
- TP53 (tumor protein p53)
- TTK (TTK protein kinase)
- VAV1 (vav guanine nucleotide exchange factor 1)
- TCL1A (TCL1 family AKT coactivator A)
- SLC7A5 (solute carrier family 7 member 5)
- PICALM (phosphatidylinositol binding clathrin assembly protein)
- BECN1 (beclin 1)
- NFE2L3 (NFE2 like bZIP transcription factor 3)
- TCL1B (TCL1 family AKT coactivator B)
- CIC (capicua transcriptional repressor)
- ZNF521 (zinc finger protein 521)
- LEF1 (lymphoid enhancer binding factor 1)
- SCLY (selenocysteine lyase)
- BCOR (BCL6 corepressor)
- MEG3 (maternally expressed 3)
- FIP1L1 (factor interacting with PAPOLA and CPSF1)
- CDT1 (chromatin licensing and DNA replication factor 1)
- ARHGAP24 (Rho GTPase activating protein 24)
- AIFM2 (AIF family member 2, ferroptosis suppressor)
- MPEG1 (macrophage expressed 1)
- MIR223 (microRNA 223)
- CCDC88C (coiled-coil and HOOK domain protein 88C)
- MIR338 (microRNA 338)
- MIR615 (microRNA 615)
- MIR374B (microRNA 374b)

Disease: Adult Lymphoblastic Lymphoma
UMLS: C0278721
